regulation of mitochondrial depolarization
Homo sapiens, Harmonizome dataset GO Biological Process Annotations

Any process that modulates the frequency, rate or extent of the change in the membrane potential of the mitochondria from negative to positive. (Gene Ontology, GO_0051900)

Link: http://amigo.geneontology.org/amigo/term/GO:0051900
Set type: biological process
Association: gene-biological process associations from curated gene annotations
Measurement: association by literature curation

Genes (16):
- ALOX12 (arachidonate 12-lipoxygenase, 12S type)
- BCL2 (BCL2 apoptosis regulator)
- CCK (cholecystokinin)
- GCLC (glutamate-cysteine ligase catalytic subunit)
- GCLM (glutamate-cysteine ligase modifier subunit)
- HSH2D (hematopoietic SH2 domain containing)
- IFI6 (interferon alpha inducible protein 6)
- LRRK2 (leucine rich repeat kinase 2)
- MLLT11 (MLLT11 transcription factor 7 cofactor)
- MYOC (myocilin)
- OGA (O-GlcNAcase)
- P2RX7 (purinergic receptor P2X 7)
- PPP2R3C (protein phosphatase 2 regulatory subunit B''gamma)
- RACK1 (receptor for activated C kinase 1)
- SRC (SRC proto-oncogene, non-receptor tyrosine kinase)
- TSPO (translocator protein)
